Set: abnormal compact bone morphology
Species: Mus musculus (genes given as human orthologs)
Database: Harmonizome dataset MPO Gene-Phenotype Associations
Description: An abnormality of compact bone (also known as cortical bone), which forms the dense surface of bones. (Human Phenotype Ontology, HP_0003103)
Link: http://www.informatics.jax.org/searches/Phat.cgi?id=MP:0003797
Set type: phenotype
Association: gene-phenotype associations from phenotyping studies of knockout mice
Measurement: association by various assays depending on phenotype

Genes (122):
- NFE2 (nuclear factor, erythroid 2)
- WNT16 (Wnt family member 16)
- COL1A2 (collagen type I alpha 2 chain)
- WWOX (WW domain containing oxidoreductase)
- HSPG2 (heparan sulfate proteoglycan 2)
- CLDN18 (claudin 18)
- DLL3 (delta like canonical Notch ligand 3)
- PRDM5 (PR/SET domain 5)
- RRM2B (ribonucleotide reductase regulatory TP53 inducible subunit M2B)
- FAM20C (FAM20C golgi associated secretory pathway kinase)
- GNPTAB (N-acetylglucosamine-1-phosphate transferase subunits alpha and beta)
- ANKRD11 (ankyrin repeat domain 11)
- AMER1 (APC membrane recruitment protein 1)
- PTH (parathyroid hormone)
- MGP (matrix Gla protein)
- MSX2 (msh homeobox 2)
- COL2A1 (collagen type II alpha 1 chain)
- EBF2 (EBF transcription factor 2)
- VDR (vitamin D receptor)
- POSTN (periostin)
- FGF23 (fibroblast growth factor 23)
- IRAK3 (interleukin 1 receptor associated kinase 3)
- CLEC2D (C-type lectin domain family 2 member D)
- CAV1 (caveolin 1)
- SH3BP2 (SH3 domain binding protein 2)
- IGF2 (insulin like growth factor 2)
- PGR (progesterone receptor)
- PKD1 (polycystin 1, transient receptor potential channel interacting)
- TNFRSF11B (TNF receptor superfamily member 11b)
- LRRK1 (leucine rich repeat kinase 1)
- COL1A1 (collagen type I alpha 1 chain)
- ANKH (ANKH inorganic pyrophosphate transport regulator)
- NOS3 (nitric oxide synthase 3)
- THRA (thyroid hormone receptor alpha)
- KITLG (KIT ligand)
- ESR2 (estrogen receptor 2)
- STAT1 (signal transducer and activator of transcription 1)
- LRP5 (LDL receptor related protein 5)
- SIGLEC15 (sialic acid binding Ig like lectin 15)
- SLC39A13 (solute carrier family 39 member 13)
- FIG4 (FIG4 phosphoinositide 5-phosphatase)
- SLC4A4 (solute carrier family 4 member 4)
- ABCB4 (ATP binding cassette subfamily B member 4)
- FRZB (frizzled related protein)
- FOS (Fos proto-oncogene, AP-1 transcription factor subunit)
- ARHGAP1 (Rho GTPase activating protein 1)
- BGLAP (bone gamma-carboxyglutamate protein)
- ADIPOQ (adiponectin, C1Q and collagen domain containing)
- IGHM (immunoglobulin heavy constant mu)
- GSK3B (glycogen synthase kinase 3 beta)
- ESR1 (estrogen receptor 1)
- FLNB (filamin B)
- NOS2 (nitric oxide synthase 2)
- IBSP (integrin binding sialoprotein)
- ACP2 (acid phosphatase 2, lysosomal)
- ZMPSTE24 (zinc metallopeptidase STE24)
- CTSK (cathepsin K)
- SRC (SRC proto-oncogene, non-receptor tyrosine kinase)
- IL6ST (interleukin 6 cytokine family signal transducer)
- CD40LG (CD40 ligand)
- THRB (thyroid hormone receptor beta)
- SMURF1 (SMAD specific E3 ubiquitin protein ligase 1)
- GAB2 (GRB2 associated binding protein 2)
- NCOR2 (nuclear receptor corepressor 2)
- INPP5D (inositol polyphosphate-5-phosphatase D)
- HIVEP3 (HIVEP zinc finger 3)
- PTHLH (parathyroid hormone like hormone)
- AKR1A1 (aldo-keto reductase family 1 member A1)
- GALNT3 (polypeptide N-acetylgalactosaminyltransferase 3)
- APOE (apolipoprotein E)
- CSF1R (colony stimulating factor 1 receptor)
- NFIX (nuclear factor I X)
- CCN3 (cellular communication network factor 3)
- KLF10 (KLF transcription factor 10)
- GALC (galactosylceramidase)
- MMP2 (matrix metallopeptidase 2)
- CHAD (chondroadherin)
- SUCO (SUN domain containing ossification factor)
- P2RY13 (purinergic receptor P2Y13)
- GHR (growth hormone receptor)
- COL12A1 (collagen type XII alpha 1 chain)
- EIF2AK3 (eukaryotic translation initiation factor 2 alpha kinase 3)
- SOST (sclerostin)
- PCOLCE (procollagen C-endopeptidase enhancer)
- ITGB3 (integrin subunit beta 3)
- KL (klotho)
- VCP (valosin containing protein)
- CREB3L1 (cAMP responsive element binding protein 3 like 1)
- FGFR3 (fibroblast growth factor receptor 3)
- TRPV5 (transient receptor potential cation channel subfamily V member 5)
- MSTN (myostatin)
- FOXN1 (forkhead box N1)
- IAPP (islet amyloid polypeptide)
- AGER (advanced glycosylation end-product specific receptor)
- JAK1 (Janus kinase 1)
- PHEX (phosphate regulating endopeptidase X-linked)
- TCIRG1 (T cell immune regulator 1, ATPase H+ transporting V0 subunit a3)
- CTNS (cystinosin, lysosomal cystine transporter)
- IL10 (interleukin 10)
- TMEM119 (transmembrane protein 119)
- DMP1 (dentin matrix acidic phosphoprotein 1)
- TNFRSF11A (TNF receptor superfamily member 11a)
- FZD9 (frizzled class receptor 9)
- GATA1 (GATA binding protein 1)
- CSF1 (colony stimulating factor 1)
- SQSTM1 (sequestosome 1)
- CYP19A1 (cytochrome P450 family 19 subfamily A member 1)
- LMNA (lamin A/C)
- CD40 (CD40 molecule)
- BGN (biglycan)
- GSN (gelsolin)
- THBS2 (thrombospondin 2)
- IRS1 (insulin receptor substrate 1)
- OSTM1 (osteoclastogenesis associated transmembrane protein 1)
- SLC30A5 (solute carrier family 30 member 5)
- CNOT3 (CCR4-NOT transcription complex subunit 3)
- ISG15 (ISG15 ubiquitin like modifier)
- PDIA3 (protein disulfide isomerase family A member 3)
- PHOSPHO1 (phosphoethanolamine/phosphocholine phosphatase 1)
- RUNX2 (RUNX family transcription factor 2)
- IL6 (interleukin 6)
- NLRP3 (NLR family pyrin domain containing 3)
